Kernicterus
Homo sapiens, Human Phenotype Ontology gene annotations

Damage to cerebral nuclei caused in infants by highly increased levels of unconjugated bilirubin. The basal ganglia and brainstem nuclei could be shown to have a yellow staining historically in infants who died of kernicterus, that is, kernicterus is strictly speaking a pathological diagnosis. The presence of kernicterus may be inferred in infants with characteristic acute or chronic bilirubin-induced neurological dysfunction.

Identifier: HP:0001343
Parent terms: is a Abnormal brain morphology

Genes with this phenotype in their diseases (2):
- RHD (Rh blood group D antigen): Rh isoimmunization (OMIM:619462)
- UGT1A1 (UDP glucuronosyltransferase family 1 member A1): Crigler-Najjar syndrome type 1 (OMIM:218800); Hyperbilirubinemia, Transient Familial Neonatal (OMIM:237900); Crigler-Najjar syndrome type 1 (ORPHA:79234, very frequent)
